# SIX2 (SIX homeobox 2)

Organism: Homo sapiens
Source: ChEA3, ReMap ChIP-seq library
Content: genes near the strongest ChIP-seq peaks of the factor, merged over experiments

Putative targets (1452):
SALRNA1, SIX1, HOXA-AS3, HOXA4, HOXA-AS2, HOXA5, HOXA2, HOXA6, HOXB-AS2, HOXA3, HOXB-AS3, HOXA7, HOXB2, HOXB-AS1, HOXB1, HOXA1, HOTAIRM1, HOXC5, MIR615, MIR10A, HOXB4, HOXC4, SALL1, MIR4794, ASB4,
HOXC8, HOXD8, LINC00327, HOXB5, TMEM178A, C1QTNF7, HOXD9, HOXD3, HOXD-AS2, HOXA10-AS, FOXI2, MIR196B, ETV5, KIAA0087, OR51E2, LINC01287, LINC01797, MMP26, DMRT3, SMAD7, BBOX1-AS1, NR2F1-AS1, HOXC-AS1, SCHIP1, NR2F1,
CNKSR3, LINC01423, NAV2-AS3, ZCCHC24, LINC01121, LINC01700, RN7SL744P, LINC01571, CABLES1, RN7SKP253, HOXB3, HOXB6, MEOX1, KIAA2012, FBLN1, WT1-AS, HOXC-AS2, WT1, LINC00683, RNU6-171P, HOXA9, LINC01605, PRKCH, LMX1B, PTPN14,
FOXD1-AS1, TRABD2B, HOXC9, ETV1, LINC01331, PLEKHG1, LINC01132, LINC01646, MIR148B, RNU7-85P, LINC00352, ABLIM1, MIR646, RN7SL751P, GPR84, MIR10B, CDH7, FOXD1, HOXD10, LINC01996, METTL24, HOXD4, CECR3, MIR1469, HOXA10,
NRP2, LIPC-AS1, ALDH1A2, HOXB8, LINC00498, LINC00499, MIR196A2, DCSTAMP, TCF7L1-IT1, LINC02058, LINC02119, SLF2, EFNB2, HOXC6, RETREG1, FILNC1, CRABP2, MYLIP, RNA5SP233, RNU2-68P, INPP5F, RNU1-93P, FZD7, NR2F2-AS1, LYPD1,
RN7SL841P, RN7SL277P, FGF10-AS1, PHLDA1, TSHZ1, LINC01385, NR2F2, RN7SL734P, SOBP, RNA5SP277, HOXD11, RNU6-1327P, PTGR3, MIR629, FGF10, HOXA11-AS, LINC01214, RNU6-955P, MIR1827, SESN3, MIR96, STRA6, RNU6-895P, MIR183, GFRA1,
SHISA2, GLIS3-AS1, MAGEF1, HOXA11, HTR2B, LINC01091, DAPL1, MIR182, FAM53B-AS1, HDAC7, SLIT1-AS1, TLE3, NNAT, RNA5SP301, LINC02302, TANC1, LINC01645, ALDH1B1, RNU6-844P, PARP1, RN7SKP212, NES, CHRNA9, LINC02463, MIR3198-2,
HOXB9, RNU6-1152P, RN7SL104P, RNU6-115P, NAIF1, SLC25A25, LINC00415, HS3ST3A1, IL24, LINC02265, GOLGA4, RNU6-1159P, LINC01915, BLCAP, LRRC30, JAG1, LMOD1, TRAF1, HES1, LINC02473, LINC01303, C3orf85, BMF-AS1, MORC1, SNORA50C,
FREM1, WASF3, MIR938, EIF3M, TPM1-AS, HOXC-AS3, MIR4450, SNORD104, TMEM100, SNHG25, RN7SL346P, TSPAN9-IT1, MBNL3, RN7SL108P, PHC2, HOXC10, PSMB5, LINC02396, LINC02395, LINC02028, TSPAN3, SPRY1, HOXB-AS4, TMEM131L, LINC01816,
LINC02354, RNU6-227P, ETV4, VASH2, ISM1-AS1, CMYA5, CXCL12, TCF21, RIPK4, MIR548AO, SEMA4B, MAST4-AS1, RNU6-15P, ITPR1, RNU7-187P, RNU6-1073P, MIR4316, ITPR1-DT, PSD2-AS1, LINC02413, ZNF608, FNTB, BMP7, EMP1, LIX1-AS1,
RNU6-440P, RN7SL215P, LINC01333, FAIM2, SMYD2, ITM2C, RNA5SP244, HOXD12, IRF2BP2, NCAM1, LINC02860, TMEM72, LRCH1, SLIT1, LINC02107, CACUL1, LINC02096, COL6A3, SERPINB1, GTF2IRD1, CCDC80, BAG3, MIR6814, TEX26, TMEM174,
MIR548S, SMUG1, DAP, PAPPA-AS2, LINC00908, TEX26-AS1, CPNE5, ETV5-AS1, TMPRSS3, MYCNOS, MIR3142HG, NAV2-AS2, LRTM2, ARL14, MIR4528, SPRY2, CNTFR-AS1, LINC00635, RNU6-1336P, POU6F2-AS1, ST6GALNAC1, RNU7-79P, MAF, DEPTOR, MYCN,
MIR4475, RNA5SP385, RNU6-435P, MIR4729, MIR5093, ZMIZ1, LINC00636, CCDC33, CXXC5-AS1, MIR4639, ATF7IP2, SKAP1-AS1, SH3PXD2A-AS1, TPM1, COL2A1, PLCL2-AS1, OXGR1, RALGPS1, ZMIZ1-AS1, MSI2, COL13A1, LINC02181, SIX2, COL4A2-AS1, SRP14-DT,
LINC02044, PSMB11, SRP14, FAM3D-AS1, LINC02151, SFRP1, MIR4296, LRRC3C, LINC00400, PRXL2A, MIR3142, RN7SL741P, SULT1C2, IRS2, RN7SL11P, OLFML2B, SIAH3, BTBD9-AS1, RN7SL814P, SRGAP3-AS2, MIR196A1, RNU6-1196P, PTPRJ, AMOTL1, RN7SL266P,
JADE1, NTRK1, MTCH1, RNU6-674P, EYA1, LINC00607, MIR7848, SORL1, LTBP1, AUTS2, RAB11FIP1, LINC01607, RBM20, LINC02273, MYHAS, HEY1, SPOCK1, LINC02037, NTPCR, TTC39B, SH2D2A, CLDN14, RNU6-1101P, TARID, FZD2,
LINC02563, HOXB7, UBASH3A, LINC01152, SUSD1, RAB15, CXXC5, MASP1, LINC00958, CLPB, DAPP1, EWSAT1, PTCHD1-AS, LINC01879, LINC01734, TGFA, ZNF516-DT, MIR4714, CHST4, RN7SL846P, HSDL1, LINC02380, LINC00184, DNAAF1, MYH8,
SKP1, ZNF516, RNU6-1304P, MSRB2, SBK3, ELK4, RN7SKP110, MIR6508, APOBEC2, SH3PXD2A, C14orf93, ZNF496, UST-AS1, MIR222HG, TM9SF4, SIDT2, RN7SKP14, ATOH8, SH3BGR, PKDCC, LCA5L, TIMM17A, ROCR, LINC01927, MN1,
GLI3, LINC02036, LINC01429, NGFR, MIR7706, CCNI, AKAP13, PDLIM3, MORC1-AS1, RNY4P18, RNA5SP165, PCBP1-AS1, MIR4503, COL9A1, SMCO4, TMC2, FAM184B, LARGE1, METTL21C, LINC02387, RNU6-810P, SH2D4A, MIR4705, SPTB, JUN-DT,
SBK2, LRRTM1, PRKCA, MEIS1-AS2, TMEM9, CD200R1, ZBTB20-AS5, JUN, MIR3914-1, MIR7110, BASP1, FRMD3, ASB1, TMCC3, ZFAND3, CALM1, AFF1, RNU6-1310P, NFATC3, RBFOX2, UBASH3B, BMF, MEIS2, DOCK9, RNU2-10P,
MIR1915HG, RNU6-889P, MIR1915, RNU7-165P, LINC01765, GLRX, RNF152, LRRN4, TSPO2, COL18A1-AS2, RN7SL255P, HAS2-AS1, STK39, PAX2, MEIS1-AS3, TBX19, MEIS1, LRRTM2, MIR1255A, ABHD2, PCTP, RIMBP2, RIPOR2, LINC02272, RNU7-185P,
RNU7-25P, XXYLT1-AS2, MIR4418, EPN3, STN1, MIR2277, ANGPT1, NOS1AP, TPRG1, SMTNL2, MIR4495, RN7SL70P, TESC, TESC-AS1, LINC02069, SH3RF1, LINC01307, RN7SL36P, RNA5SP123, RNU6-913P, RN7SKP249, RAPGEF5, MIR6081, TCF7L1, RN7SL332P,
LAMA4, TNC, LINC01625, TPRG1-AS1, SNORA59A, ACTBL2, DACH1, PLEKHA2, LINC02872, EID1, TTF1, CDK17, UNC5CL, MTSS1, LINC02204, SNTG2, HAS2, DOCK9-DT, RCN1, CA12, GRAMD1B, P2RX3, RNU6-377P, MIR4266, UNCX,
RDH10-AS1, LINC00173, RNU6-219P, MIR4319, FGFR2, PKNOX2, COL18A1-AS1, ASAH2, PKNOX2-AS1, RN7SKP52, ORMDL3, FAM53B, CIPC, RNA5SP257, ARHGEF38, MIR3691, ARHGEF3-AS1, MDGA1, RNU6-236P, APOLD1, MIR6870, USP6NL, MIR4798, LINC02568, COL18A1,
RNU6-1324P, ARHGEF38-IT1, CYP51A1-AS1, RNY1P3, CDH20, RARA, SCHLAP1, MIR4499, ARHGAP10, SH2D4B, MVB12A, BISPR, CLUL1, BST2, RN7SL493P, RNU2-21P, TBC1D8-AS1, PPP1R36, MIR23B, MIR27B, LINC01780, SEMA3F, MEST, MIR3074, LINC02299,
GJA1, CAPS, LINC02205, MIR4764, MAK, RNU6-1172P, TMEM200C, PIK3CA, PCDH15, LINC01922, LINC00297, PCDHGC5, HOMER3, TAGLN, LINC01354, TPT1-AS1, TPT1, GAS1, MIR3973, RNF217-AS1, SPON2, OPCML-IT2, MIR1268B, PSME3IP1, RSPRY1,
RNU6-745P, SSRP1, CTBP1-AS, RN7SL601P, PTPRG, SNORA31, SLC67A2, HOMER3-AS1, TMEM182, FHIP1A, DCAF6, PEG13, ARID5B, FZD4, NBAS, RNU6-950P, RASSF10, MYEOV, AXIN2, RNF217, DHRS3, FBXO10, SEMA3F-AS1, RNU6-769P, FHIP1A-DT,
LINC01335, DACT2, SGPP2, UNC5C, CAMTA1-IT1, RUNX2-AS1, STAU2-AS1, THTPA, PKP4-AS1, RNU6-1290P, LINC03122, PPP1CB, RHPN1-AS1, LINC00887, ZFHX2, MEAK7, RAB20, RNA5SP161, RHPN1, LINC00311, MPC2, LINC00207, LINC01926, MIR146A, KANK1,
RN7SKP57, RNU2-27P, AGR2, LINC01811, PCCA-AS1, RCOR2, RN7SL709P, RN7SL352P, RN7SL668P, GXYLT2, ATP1A4, PDLIM1, HIP1R, CLRN2, RN7SL60P, CYB5A, GAS1RR, RNU6-820P, LINC02221, TCIM, NEURL1, TNFRSF25, NRP1, FOXO3, CPED1,
ACOT8, ANO1, AHDC1, SDC4, RNU7-23P, ADRA1B, CATIP-AS2, CATIP, CRACD, ZSWIM3, CEP295NL, FER1L6-AS1, LINC02553, MESTIT1, CCDC194, GTF3C1, LINC00880, RGMB-AS1, RNU1-75P, MYCNUT, MIR4681, CIMIP5, LINC00112, KATNIP, STARD13-IT1,
C20orf141, RNU4-47P, SLC35H1, LINC00926, LINC02567, EMSY, ZNF362, FZD10, CPA1, RNU6-70P, TRPC7-AS1, MCF2L-AS1, LINC01894, RNY4P36, FBXW7-AS1, MAML3, FZD10-AS1, SPMIP3, RERE, TSPAN2, ISM1, TMEM239, LINC01628, CFAP77, HOTAIR,
ELF3-AS1, TMEM105, LINC01031, RNA5SP38, LINC00479, LINC00994, RN7SL223P, PDSS2, HOXD13, SLC15A4, ERN1, KLHL8, ILDR2, QDPR, MAEL, CASQ1, AMOT, FGD2, REEP3, TRIM2, DNMBP, RNU6-763P, MEDAG, ASXL3, C10orf71-AS1,
JMJD1C, RN7SL735P, ABCA5, HAGLROS, RGS4, C10orf71, WWP1, STAC3, NAB1, CRHBP, MIR605, FRMD6-AS1, LMAN1, MYCBPAP, ELF3, LZTS1, RNU6-1035P, MIR548BB, PTPRJ-AS1, LINC02048, FCMR, MIR4755, RNU6-301P, LINC01213, TULP3P1,
MEF2A, RNU6-1187P, RNU6-766P, MAGI1, CLTA, CDK18, ZNF703, RNU6-708P, MYH13, PDZD7, SMCR5, SFXN3, LINC01554, GSAP, PRM3, RAI1, LINC01363, LINC01445, RN7SL618P, LINC00658, CNTFR, SLC25A25-AS1, MIR4645, FXYD6-FXYD2, RN7SL396P,
CASZ1, MIR3137, LINC01589, TRDN, SIX4, RN7SL791P, MIR6810, PRM1, PRM2, TAB2-AS1, ABHD14A, WBP1L, GRIK4, RNU6ATAC36P, STARD13-AS, LINC00525, METTL25B, SLC44A1, RAI1-AS1, MLLT10, SMUG1-AS1, ACSL4, RN7SL630P, TOP1MT, SLC29A2,
PLEKHG5, FOXC1, FBXO7, TIMM21, RNA5SP89, CRB2, ADAMTS9-AS1, CTXN3, CCNG2, SHISA3, CYP51A1, TOMM5, DEPDC7, IFT43, MIR6740, LOX, RNU6-908P, RNU1-38P, TMEM212, ISG20L2, RNU6-238P, RNA5SP327, RNA5SP65, GDNF-AS1, RNU6-920P,
RNU6-765P, PDE11A, CCDC85C, RN7SKP190, RFX3, EDN3, EXT1, FXYD6, SUSD6, RNU4-7P, ZNF697, PKHD1, CSF3R, RN7SL826P, CACNA1H, RNA5SP304, RNU6-1161P, B3GALT5-AS1, CHRNA1, SPATA20, RN7SL401P, LINC02101, NPTN-IT1, FBXO15, DCHS2,
RNU1-11P, MIR4746, SH3GL3, RNU5F-1, RNU1-55P, SLC1A5, TNP2, GDNF, LINC01688, PCDHGC4, CHST2, NHS-AS1, POP4, HNRNPLL, RFX3-DT, SPDYA, ZNRF3-IT1, NAXD, LINC02454, NEBL-AS1, SEMA4C, RNU6-958P, GPR62, UTS2R, RNPEP,
RNA5SP240, HOXC11, NEBL, LRTM1, LINC02457, TCF7L2, ARK2C, IKBKE, LAMP1, LINC01312, KIF26B-AS1, DCUN1D2-AS, IRF2BPL, SNX21, ATXN1, RNU6-1089P, TNNC2, MIR5197, GTPBP8, NECTIN1, RN7SKP167, INSRR, FBXW4, LINC01739, PRICKLE2-AS2,
ADPRHL1, SKIDA1, RNU6-549P, RNA5SP300, FAM222A, CDKL1, RARA-AS1, C8orf34, HES6, FAM107A, CDCA7L, MYO10, TTC24, PTPRD-AS1, PHGDH, AP4S1, LINC00624, SMCR2, RNU6-1122P, RNU6-194P, LINC01893, TRIM62, CT62, FSBP, LINC03042,
RNU6-1226P, IRX6, STRN3, SLC66A3, MIR4768, LINC02303, LINC02584, LINC01160, ADGRF1, SLC38A1, RNU6-1149P, RNY4P20, ADAMTSL1, LINC00840, DRC10, LINC01690, RNU6-1175P, TPCN1, ATP11A, LINC01948, TMEM18, LINC01746, LEKR1, LINC02247, LINC02337,
COL14A1, CRADD, ZNF385A, ZNF343, RNU6-457P, ASCC1, RNU1-16P, C8orf34-AS1, PTGER4, KIF16B, ERC2-IT1, SNORA70H, MIR4286, CEP41, WASF3-AS1, ADCY10, RN7SL575P, CHN1, RNA5SP104, C5orf15, MTSS2, TLE4, CNOT12, MIR567, C2CD4A,
RNU6-321P, RN7SL714P, MARVELD1, CDH24, PCBP4, RN7SL390P, LINC01994, PDGFC, CDK8, SMPX, PIK3C2B, RGMB, RN7SKP268, LINC01234, MIR335, GPA33, MIR4488, MTRES1, NCK2, TBL1XR1-AS1, RN7SL148P, MROCKI, LINC01395, SSTR5-AS1, RN7SKP146,
SSTR5, GSDMB, MSTN, ERMP1, MIR624, TMCO5A, RN7SL761P, LRRC10B, RNA5SP454, ATP11A-AS1, TSHZ2, ARHGAP20, ANAPC16, RNU6-174P, MIR7702, RN7SL110P, SESTD1, SNORA20B, PARVA, RNU5B-1, LINC01758, RN7SL749P, ANXA3, MIR6769B, NOTCH1,
SMAD3, MYO18A, LDB3, SULF2, CDK14, RBBP8NL, RN7SL69P, BMP6, PPP3CA, MIR1273C, LINC01177, ABHD10, SFRP2, GPR146, NALT1, RN7SL174P, SPTBN1, MIR4674, LINC00886, CPXM1, SEMA3B, MIR548AQ, LINC02075, FBXO32, SEMA3B-AS1,
IP6K3, RNA5SP168, RNU6-1082P, RNU6-559P, NFYA, ARPC1B, AQP2, WNT11, LINC01280, TIAM1, GTF2I, RNA5SP87, SNORA108, RNU6-34P, UNC5B-AS1, TSKU, RBM38, VAT1, PROX1-AS1, MIR4688, RND2, LINC01681, RNU2-69P, CDKN1B, ANKRD39,
UBE2I, NYNRIN, ABHD14A-ACY1, RNU6-906P, ANKRD23, COXFA4L2, MYBPH, CAB39L, FLNB-AS1, ITGA6, MIR6132, GCM2, CRTC3, SETDB2, RN7SL282P, MXRA7, RNU6-715P, DAAM2, FLNB, IFI16, RNU6-653P, RNA5SP298, MIR222, MIR130A, RNU6-561P,
CLTCL1, SAXO4, RNU6-754P, ZNF532, HOTTIP, LINC01919, GUCY2EP, QSOX2, SCRN1, MIR4290HG, LINC00462, GALNT10, STUM, FAS, RNU7-2P, ATP2C1, ZMYND8, UBE2Q2, RNU6-999P, SIPA1L1, DAOA, ATP2B2, PBX3, LINC00208, PDPN,
DUSP6, LINC01543, CLEC3B, KMT2E-AS1, KMT2E, LINC00572, HIF1A-AS2, BHLHE40-AS1, RNU6-1306P, SACS-AS1, PITRM1-AS1, MDK, FRZB, ALDH1A3, LZTS1-AS1, RNU6-619P, RN7SKP43, DDX1, MAP4K3, ACTA2, RNF113B, RNU6-787P, RNU6-607P, RNU6-1123P, LINC01004,
WWOX, MIR221, USP10, TMEM132D, KCNK2, LINC02024, RINL, MT2A, RASL11A, MIR3170, MNAT1, PBK, GBP1, ZFP36L2, CERS6, BHLHE40, RNU6-951P, ERGIC1, NFYB, TUBGCP3, MIR548G, LINC01484, COLEC12, RNA5SP444, GATA5,
CCDC89, SPRING1, LINC01829, BCR, MYH9, SOCS1, RNY1P10, CEACAM16, MIR6165, LINC01126, RNA5SP196, RNU1-83P, NUBP1, FOXN3, RNA5SP370, RNFT2, LINC02289, DGKZ, POPDC2, FOXD2, MFHAS1, ATP13A3, GADD45G, LINC01814, RN7SKP93,
RN7SL863P, LGI1, SEMA5B, RNU4-41P, OAZ2, IFITM1, CHRM4, RN7SL334P, SNHG4, UCK1, LINC02254, VAT1L, RN7SKP288, ACACB, SLC22A23, CDH2, FOXD2-AS1, CAPN9, IGFBP2, RN7SL732P, AP1G2, TRIL, MIR4759, MIR4778, LINC01077,
RNU6-293P, TMEM63C, FARP1, LINC01792, PLXNA2, IL21R-AS1, STXBP5L, MIR2276, RNU6-436P, SNRNP35, LINC01281, GAREM1, RNF157, NHSL2, MIR1244-1, CFAP418-AS1, LINC02432, UNC5B, TIPARP, ERICH3, TRIM3, PALMD, MIR4264, DSCC1, PLVAP,
LINC01640, HUNK, RN7SL183P, COMETT, GALNT18, FAM174B, SCX, AKAP19, CLVS1, CACNB3, HCN4, IWS1, SLC25A26, PLCE1, RN7SKP125, LINC01348, PARP16, MET, LINC01276, TNIK, GACAT3, FBXW8, MIR8052, CPA5, SPRED2,
PARM1, KDM8, ACVRL1, RN7SKP107, BCAN, LINC01992, MIR1260B, TRIT1, RNU5A-2P, MIR4427, ACKR3, GBX1, TAB2, LINC01389, TRAJ10, RTP4, CLP1, ADAMTS16, RNU6-921P, OSBPL6, ETV6, RN7SL329P, MIR604, LINC01804, SLC47A1,
FOXCUT, OPN4, LINC02217, LINC01195, RNU6-1243P, MARCHF3, GSDMA, TECTA, USP28, PAPOLB, SNORA74D, KLHL27, CATIP-AS1, DUSP10, RNY1P2, MARK3, SRGAP3-AS3, YPEL4, ZDHHC3, CYB5R2, RANBP3, VMAC, B4GALNT3, LAMC1, TRAJ11,
FAT3, RNU6-855P, ST14, RN7SKP79, PARP15, MTARC2, CORO6, LYRM4, FARS2, LINC02189, LINC02188, TRAJ9, RNA5SP56, TRAJ7, TRAJ6, TRAJ5, TRAJ4, TRAJ3, TRAJ2, TRAJ1, TRAC, BCL2, RMI2, ETS1, RNU6-545P,
SNORD17, KRT80, LINC01249, MIR155, CCDC88C, CARM1, ATP2B2-IT2, HTR4, MINDY4, TRAJ12, LINC01705, BFSP2-AS1, C3orf52, LINC01549, DHRS7, P3H4, MYOG, HECA, FKBP10, ITGBL1, MIR3116-1, VPS13C, JARID2-AS1, TMEM184C, LINC00276,
MIR2467, RNU6-1249P, RN7SL188P, RNY3P9, IQGAP3, MIR4287, RNU1-64P, XCL1, EXOSC7, RNU6-410P, RN7SL263P, KLHL32, TIPARP-AS1, MIR6516, ADAMTS18, TMC1, RNU6-329P, PKP4, HOXA13, FAT4, TRAJ13, TIMM10B, PALD1, ARFIP2, SCARNA16,
LINC01976, STOX2
